Organism: Drosophila melanogaster
Source: Gene Ontology annotations
Aspect: biological process
Evidence codes: IMP mutant phenotype

Genes annotated directly (2):
- rudhira (rudhira): involved in, IMP PMID:18355807
- Vav (Vav guanine nucleotide exchange factor): involved in, IMP PMID:35976098

GO term: macropinocytosis
An endocytosis process that results in the uptake of liquid material by cells from their external environment by the 'ruffling' of the cell membrane to form heterogeneously sized intracellular vesicles called macropinosomes, which can be up to 5 micrometers in size.
Identifier: GO:0044351
Parent terms: is a pinocytosis
